modulation of chemical synaptic transmission
Mus musculus, miEAA, miRPathDB GO Biological process mature

microRNAs (3):
- mmu-miR-3964
- mmu-miR-142a-5p
- mmu-miR-3074-1-3p
